# less

Organism: Homo sapiens
Source: Harmonizome dataset GeneRIF Biological Term Annotations
Set type: biological term
Association: gene-biological term associations from literature-supported statements describing functions of genes
Measurement: association by literature curation

Genes (815):
AGER APC DEFA5 TOP2A EBAG9 CEBPA DLL4 CFH GCG UCHL1 CYSLTR2 PAX3 IAPP SLC22A4 CD82 UCP2 MUC4 APOB CDH17 PPARGC1A CTLA4 MAPT OGG1 KRAS ATM
NPPB MECOM CFB FCGR2B CPT2 IPO13 ELAC2 OLIG3 BPIFA1 C9orf72 CKM TRPV1 MED12 S100A9 ITPA STK11 MKI67 INHA NPY1R CRP ACAN IL12B TP73 ACE2 ADAMTS4
KIR3DL1 PATE1 LDLR SFN AVP ADIPOR1 PPARG YAP1 PRDX4 TNF CASP6 MMP8 TIMP2 SF3B6 IL3 SCARB1 FCGR3B LIPE DEFA1 DYRK1B EPB41L3 CD38 UCP1 TPMT CHRNA5
IL25 MVP ADRB2 C3 APOC3 CYP2D6 GSTO2 MMP9 CR1 FBN2 OPRM1 CCR2 ACVR1 HLA-C NPY2R IGF2BP3 AKR1B10 ITGA2B UGT2B28 PROP1 PSMA6 MME ENGASE LIF JUN
IRS2 S100A4 PLA2G7 LACRT LEPR MYOC ABCB1 ANXA5 HSPE1 MGP SNRNP70 TAP2 PRKAR1A CXCL12 MAOA E2F4 SLC1A1 ALK GZMB CYP1A2 LPA DBH GIPC1 SNCA WFDC2
PITX2 KAT2B COX15 MGMT MATN1 HIF1A SFTPB APOA1 BRI3 MBL2 UGT2B7 L1CAM IL1B F5 LHCGR HRAS ATP2A2 GHRL MAP3K1 FGG SOX11 TNFAIP3 RET ACADVL CHRNA1
GSK3A PHOX2B CADM1 FSHB GHR ARX OXTR GUCY2D TNFRSF6B AGTR1 DGKE GRIN2B ANTXR1 LRP6 TPM2 PROS1 MFRP JAK3 FGF1 FTO NANOG SKP2 FLNA SCGB1D2 ENAM
IL11 POLI NBN SLCO2A1 CEBPD FMR1 CNR1 GPER1 CD59 TSC1 KCNA3 VWF APBB1 MIR92A1 PTPRN CLOCK IL5 NOD2 FUT4 HEPACAM SLC4A1 UPF1 CCND2 BAG1 H2AX
KIT OXT IL1A LCN2 MSLN APOC2 MECP2 CASQ1 TFAP2A VIPR2 CD28 NTRK1 NLRP3 MUC16 PCK1 CCNB1 ACAT1 RNASE3 ULBP2 PAX8 NOS3 SELE UPF3A ITGB8 TBXAS1
CYP3A5 SCN5A COX10 CHRNA3 CLEC4M FCGR3A SURF1 CLDN8 SLC6A2 B3GAT1 IL21 UGT1A1 RAD51 VCAM1 ID2 S1PR1 DSG3 RB1 CRYAA FCGR2A CLDN14 SLIT2 BIRC3 ELN STAT5B
KLK3 SIGLEC9 QDPR PTGS2 NOTCH3 IL1R1 BRAF CHRNA4 SELP GLUD2 ATF2 STEAP1B APOBEC3H CYP27B1 PATE3 IL4 CHRNG SLC30A8 GNB3 HLA-A PDGFRA SERPINE1 MLH1 SLC3A2 PRKAA1
TLR2 CTNND1 ESR1 IL32 PSEN2 EGFR TPI1 ADCYAP1 NDRG1 DMD TLR6 CYP2A6 HTR2A HAS2 XRCC3 CYP1A1 CDKN1A IKBKB CD163 DNMT1 DTNBP1 PLAT INHBB NR3C1 BGLAP
GLUD1 FLT1 INVS PRDX1 IGBP1 SLC1A2 MET IL2RA IL7 CLPS SF3B4 CP PNKD PAX2 PTP4A2 AVPR1A CDKN2A PPBP MEN1 STAT1 TF ITGB1 MICA GJB1 PDCD1
CALCA CYP1B1 FXN GH1 ORAI1 PLN GATA3 NPPC PON1 RIGI RNASE2 ASL RYR1 ERCC1 CCL5 CYP2C9 IL2 CD9 PPM1K BMPR2 NAT2 B2M CYP2C19 GAS6 IFNG
VKORC1 MIR146A MC4R PDHB VDR ADM XRCC6 CHUK EGLN3 CCL24 MMP10 ABCA4 SLC16A7 FANCD2 SIAH1 HMGA2 FIGLA SETX CHRNB4 NRG1 HBB SRD5A1 CYSLTR1 SPP1 GAL
PLK1 VAPB PRNP MALT1 SPARC UMOD PROK2 TGFB1 PRKCD BCL2 COL3A1 TIMP1 BRCA1 IDH1 NPHS2 TUBB3 CCL2 UGT1A9 GP6 CDH1 PRPF31 PEBP1 CCND1 NPM1 FGF2
PTCH1 MMP1 POMGNT1 AGT GFAP MLANA IFNA1 SMAD7 XRCC5 UPF2 TERT NPY4R ZNF804A LGR4 TULP1 MUS81 SFTPA1 APOBEC3F CDK2 MTHFR CYP24A1 FBN1 AMY1A IFNL2 CST3
LGALS9 TPH2 FLG SNAP25 HGF PHOX2A FGA KCNQ1 PRKCZ RNASEL FGF7 CD209 DSG2 RASSF1 CCL11 IFNL3 CAPN10 SATB1 SHMT1 SIRT1 UTP6 CALR GAA ICAM1 TICAM1
TP53 ECE1 PDE3A OCRL SP1 SLC2A4 ANO1 GSK3B MSMB CETP MYH14 EVC HP KRT7 SALL2 PRLR ZMPSTE24 SCGB2A1 TYMS POLH ORAI3 BSG GC ABCC1 MIR17
EXOC2 AQP4 WASHC5 LTF ACP1 F2 CRHR1 ARG1 ABO GABRA2 WRN CFI SOD1 ITGA2 NDUFAF4 HFE ABL1 SAT1 ALDOB FLT3 ACP3 SOCS3 CD68 TRPA1 PIK3CA
KLRK1 ABCC2 HLA-G UCHL3 SLCO1B1 DMPK GPR132 GGT2P GJB2 TPD52 TAP1 IGF1 SPINK1 MMP3 LIPH TRB BHLHE41 CD27 SOD2 TWIST1 CA2 CTNND2 MTOR GYS1 AKT1
ADIPOQ SSB MEFV JAK2 CCL26 PVR SLC6A4 INS OPRD1 EDN1 EXOC8 PROKR2 SIGLEC7 GBA1 CYP3A4 ERG XRCC4 GMNN BIRC5 HOXA10 ESR2 PNPLA2 MMP2 OLR1 NR1H4
CYP2B6 AMACR IGFL1 MT1A DOK6 GP1BA ZAP70 CYP21A2 PTGIR THAP1 PRKAB1 MMP28 DCN FCN1 PRKCQ CD55 CD34 NODAL NOD1 ANG GCHFR SERPINB5 CD74 ITGB3 HLA-DRB1
MYOD1 KLK2 PRKD3 ANGPT2 HMOX1 DEFA3 F3 SERPING1 STAT3 CHRNB2 HCN4 BRCA2 ARG2 FLNC BCR MYH9 MYC SIRT2 CXCL8 DRD4 TBX4 DNMT3A SNAPIN ELAVL1 MX2
CXCR4 DCX KRT10 IGFBP3 GJA1 ACE LTC4S MC1R MBNL1 SLC11A1 HSPA1A POU5F1 FOXP3 IL6 ARSB PPP1R1B NGF SEMA3E TP63 ATP1A3 FBLN5 FZD9 ARHGAP21 DSC2 SLC6A3
ADA SYNCRIP KCNK2 KCNC3 PTPN22 AXL LRRK2 IGF2 CREBBP IL12A GLMN KIF11 TLR9 NPHP3 MPZ IL3RA GNAS NQO2 INSIG2 TTR FARS2 F13A1 MICB MYO7A TBXT
LPL WNK4 AFAP1L1 GJB6 IL10 ERBB2 BCHE KRT18 PTH COMT E2F1 GRK4 SHH SOD3 EFEMP2 DRD2 HSPB1 TCF7L2 IGFBP1 TSC2 BUB1B EME2 REN MTTP PPARD
ITGAV RUNX1 FOXO4 MIR221 FABP1 TNFSF13B PCNA CD40LG TAS2R38 VAPA S100A7 ZAR1 TREX1 MSH2 S100B COL1A1 SLC44A2 GSTP1 IL13 DNASE1 HOXC10 TK1 ATP2B4 PPARA APOA5
PSEN1 FASN LGALS3 VEGFA THRA CACNA1C MYH10 MAPK14 GALT AMH PDPN RHO PODXL ALOX15 CCR5 HLA-B BEST1 KISS1 APOBEC3G IDS TNFSF10 IDH2 TG IL6ST SMN1
CD63 DHFR CDKN2C CFTR KNG1 AQP2 HAVCR2 APP TPH1 CDH2 PTEN NASP SYK ITGA6 NPY5R CNDP1 SH2D3C HSPD1 MIR155 KCNE4 PKM BDNF ICOS CUL3 UGT1A
GZMA XRCC1 NSD1 APOE MRE11 HCN2 CASP1 VIM TGIF1 HTR1A KLF6 EML4 PGR THBS1 CXCR1 SLC19A1 TSHR PRDX2 ZFP36 LTB4R SDC1 HBA1 H1-2 TNFRSF1B RNU1-1
PATE2 TGFB2 DNMT3B MIF CARD9 ADAMTS13 TACR1 RELA ALDH2 BTK ERCC2 SOX2 GUCA1A PDGFB GABRP MTM1 MTRR CTNNB1 ETV6 APEX1 WT1 NECTIN2 P2RY12 CD81 SF3B1
HNF1A IFNL1 ANTXR2 F2R TRPC3 FGFR2 FGB CGA KLHL3 PATE4 AKAP7 AR CD14 EGF ANXA1
